# regulation of RNA polymerase II transcriptional preinitiation complex assembly (GO:0045898)

Organism: Saccharomyces cerevisiae
Source: YeastEnrichr library GO Biological Process 2018
Set type: genes annotated to a Gene Ontology biological process

Genes (14):
RPT3, ESS1, RPT4, SGF73, RPT5, MOT1, NCB2, RPT2, DST1, POB3, GCN4, RPT1, RPT6, SPT16
